response to sorbitol (GO:0072708)
Homo sapiens, miEAA, GO Annotations indirect mature

microRNAs (114):
hsa-let-7a-2-3p, hsa-let-7g-3p, hsa-miR-106a-3p, hsa-miR-106b-5p, hsa-miR-122-5p, hsa-miR-1228-3p, hsa-miR-124-3p, hsa-miR-1255a, hsa-miR-1255b-5p, hsa-miR-1271-3p, hsa-miR-1273h-5p, hsa-miR-128-3p, hsa-miR-1343-3p, hsa-miR-142-3p, hsa-miR-143-3p, hsa-miR-143-5p, hsa-miR-185-5p, hsa-miR-186-5p, hsa-miR-1910-3p, hsa-miR-193b-3p, hsa-miR-1976, hsa-miR-20a-5p, hsa-miR-2110, hsa-miR-2114-3p, hsa-miR-215-3p,
hsa-miR-216a-3p, hsa-miR-23a-5p, hsa-miR-23b-5p, hsa-miR-2467-3p, hsa-miR-2681-3p, hsa-miR-30b-3p, hsa-miR-3135b, hsa-miR-3153, hsa-miR-3177-5p, hsa-miR-3192-5p, hsa-miR-3197, hsa-miR-325, hsa-miR-3614-5p, hsa-miR-3652, hsa-miR-3664-5p, hsa-miR-3681-3p, hsa-miR-3689a-3p, hsa-miR-3689b-3p, hsa-miR-3689c, hsa-miR-377-3p, hsa-miR-377-5p, hsa-miR-3926, hsa-miR-4257, hsa-miR-4271, hsa-miR-4279,
hsa-miR-4280, hsa-miR-4306, hsa-miR-4430, hsa-miR-4476, hsa-miR-4493, hsa-miR-4639-3p, hsa-miR-4642, hsa-miR-4667-5p, hsa-miR-4684-3p, hsa-miR-4700-5p, hsa-miR-4719, hsa-miR-4722-3p, hsa-miR-4725-3p, hsa-miR-4731-5p, hsa-miR-4753-5p, hsa-miR-4756-3p, hsa-miR-4770, hsa-miR-4797-5p, hsa-miR-500b-3p, hsa-miR-504-3p, hsa-miR-511-5p, hsa-miR-520g-3p, hsa-miR-520h, hsa-miR-548an, hsa-miR-550a-3-5p,
hsa-miR-550a-5p, hsa-miR-550b-2-5p, hsa-miR-5582-5p, hsa-miR-562, hsa-miR-5693, hsa-miR-5698, hsa-miR-6086, hsa-miR-6088, hsa-miR-6499-3p, hsa-miR-6500-3p, hsa-miR-6511a-5p, hsa-miR-660-3p, hsa-miR-6727-3p, hsa-miR-6733-5p, hsa-miR-6736-3p, hsa-miR-6739-5p, hsa-miR-6742-3p, hsa-miR-6747-3p, hsa-miR-6765-5p, hsa-miR-6773-3p, hsa-miR-6778-3p, hsa-miR-6779-5p, hsa-miR-6780a-5p, hsa-miR-6780b-5p, hsa-miR-6783-3p,
hsa-miR-6787-3p, hsa-miR-6791-3p, hsa-miR-6794-3p, hsa-miR-6823-3p, hsa-miR-6829-3p, hsa-miR-6830-3p, hsa-miR-6836-3p, hsa-miR-6852-5p, hsa-miR-6876-5p, hsa-miR-6879-3p, hsa-miR-7851-3p, hsa-miR-8089, hsa-miR-939-3p, hsa-miR-96-3p
